Disease: schizophrenia
Species: Xenopus tropicalis
Database: Alliance of Genome Resources disease annotations
Description: A psychotic disorder that is characterized by a disintegration of thought processes and of emotional responsiveness.
Identifier: DOID:5419
Synonyms: dementia praecox; schizophrenia-1; schizophrenias; SCHIZOPHRENIA SUSCEPTIBILITY LOCUS, CHROMOSOME 1p-RELATED; schizophrenia with or without an affective disorder; schizophrenic disorder
Parent terms: is a psychotic disorder
Child terms with annotated genes: schizophrenia 4 (1); schizophrenia 6 (1); schizophrenia 15 (1); schizophrenia 18 (1); schizophrenia 19 (1); paranoid schizophrenia (6)
Evidence codes: IEA electronic annotation

Associated genes (191):
- ace: marker via orthology, IEA based on ACE (Hsa)
- actr3: marker via orthology, IEA based on ACTR3 (Hsa), Actr3 (Rno)
- akt1: marker via orthology, IEA based on AKT1 (Hsa) | implicated via orthology, IEA based on AKT1 (Hsa), Akt1 (Mmu)
- ank3: marker via orthology, IEA based on ANK3 (Hsa) | implicated via orthology, IEA based on ANK3 (Hsa)
- apoa4: marker via orthology, IEA based on APOA4 (Hsa)
- arhgap18: implicated via orthology, IEA based on ARHGAP18 (Hsa)
- arpc1a: marker via orthology, IEA based on ARPC1A (Hsa)
- arpc1b: marker via orthology, IEA based on ARPC1B (Hsa)
- ash2l: marker via orthology, IEA based on Ash2l (Rno)
- astn1: implicated via orthology, IEA based on astn1 (Dre)
- atf2 (activating transcription factor 2): marker via orthology, IEA based on ATF2 (Hsa)
- atn1: implicated via orthology, IEA based on ATN1 (Hsa)
- atp5f1c: marker via orthology, IEA based on Atp5f1c (Rno)
- avp (arginine vasopressin): implicated via orthology, IEA based on AVP (Hsa)
- avpr1a: implicated via orthology, IEA based on Avpr1a (Mmu)
- b3gat2: implicated via orthology, IEA based on B3GAT2 (Hsa)
- bace1: implicated via orthology, IEA based on Bace1 (Mmu)
- bche (butyrylcholinesterase): marker via orthology, IEA based on BCHE (Hsa)
- bcl11a: implicated via orthology, IEA based on BCL11A (Hsa)
- becn1 (beclin 1, autophagy related): marker via orthology, IEA based on Becn1 (Rno)
- bloc1s1: implicated via orthology, IEA based on Blos1 (Dme)
- brd1: implicated via orthology, IEA based on BRD1 (Hsa)
- cabp1: marker via orthology, IEA based on CABP1 (Hsa)
- cacna1i: implicated via orthology, IEA based on CACNA1I (Hsa)
- chrm2: implicated via orthology, IEA based on CHRM2 (Hsa)
- chrna7: implicated via orthology, IEA based on CHRNA7 (Hsa), Chrna7 (Mmu), Chrna7 (Rno)
- chst3: implicated via orthology, IEA based on Chst3 (Mmu)
- cldn5: implicated via orthology, IEA based on CLDN5 (Hsa)
- cnnm2: implicated via orthology, IEA based on cnnm2b (Dre)
- cnp: implicated via orthology, IEA based on CNP (Hsa)
- cnr1: implicated via orthology, IEA based on CNR1 (Hsa); IEA based on Cnr1 (Rno)
- cntnap2: implicated via orthology, IEA based on CNTNAP2 (Hsa)
- comt: implicated via orthology, IEA based on COMT (Hsa)
- comt.2: implicated via orthology, IEA based on COMT (Hsa)
- cplx2: implicated via orthology, IEA based on Cplx2 (Mmu)
- creb1 (cAMP responsive element binding protein 1): marker via orthology, IEA based on CREB1 (Hsa)
- csmd1: implicated via orthology, IEA based on Csmd1 (Mmu)
- csmd3: implicated via orthology, IEA based on csmd3a (Dre)
- csnk2a1 (casein kinase 2, alpha 1 polypeptide): implicated via orthology, IEA based on CkIIα (Dme)
- ctnnd2: implicated via orthology, IEA based on CTNND2 (Hsa)
- ctsc: implicated via orthology, IEA based on Ctsc (Mmu)
- cyfip1: implicated via orthology, IEA based on CYFIP1 (Hsa)
- dao: implicated via orthology, IEA based on DAO (Hsa)
- dnmt1: marker via orthology, IEA based on DNMT1 (Hsa)
- drd2: marker via orthology, IEA based on DRD2 (Hsa)
- drd4: marker via orthology, IEA based on DRD4 (Hsa)
- dtnbp1: implicated via orthology, IEA based on DTNBP1 (Hsa), Dtnbp1 (Mmu), Dysb (Dme)
- egf: marker via orthology, IEA based on EGF (Hsa)
- egfr: marker via orthology, IEA based on EGFR (Hsa)
- elfn1: implicated via orthology, IEA based on elfn1a (Dre), elfn1b (Dre)
- elk1: marker via orthology, IEA based on ELK1 (Hsa)
- erbb4: marker via orthology, IEA based on Erbb4 (Rno)
- fez1: marker via orthology, IEA based on FEZ1 (Hsa)
- fgf1: implicated via orthology, IEA based on FGF1 (Hsa)
- foxp1: implicated via orthology, IEA based on FOXP1 (Hsa)
- foxp2: implicated via orthology, IEA based on FOXP2 (Hsa)
- frmpd4: marker via orthology, IEA based on Frmpd4 (Rno)
- furin: implicated via orthology, IEA based on Fur1 (Dme)
- fyn: implicated via orthology, IEA based on FYN (Hsa)
- fzd3: implicated via orthology, IEA based on FZD3 (Hsa)
- gad1: implicated via orthology, IEA based on GAD1 (Hsa) | marker via orthology, IEA based on GAD1 (Hsa)
- gad2 (glutamate decarboxylase 2): implicated via orthology, IEA based on GAD2 (Hsa)
- gigyf2: implicated via orthology, IEA based on gigyf2 (Dre)
- got2: marker via orthology, IEA based on Got2 (Rno)
- gria4 (glutamate receptor, ionotropic, AMPA 4): implicated via orthology, IEA based on GRIA4 (Hsa)
- grik1: implicated via orthology, IEA based on GRIK1 (Hsa)
- grin1: implicated via orthology, IEA based on Grin1 (Mmu)
- grin2a: implicated via orthology, IEA based on GRIN2A (Hsa)
- grin2b: marker via orthology, IEA based on Grin2b (Rno) | implicated via orthology, IEA based on GRIN2B (Hsa)
- grin2d: marker via orthology, IEA based on GRIN2D (Hsa)
- grm2: marker via orthology, IEA based on Grm2 (Rno)
- grm5 (glutamate receptor, metabotropic 5): marker via orthology, IEA based on GRM5 (Hsa) | implicated via orthology, IEA based on Grm5 (Mmu)
- gsk3b: implicated via orthology, IEA based on GSK3B (Hsa) | marker via orthology, IEA based on GSK3B (Hsa), Gsk3b (Rno)
- gstm1: implicated via orthology, IEA based on GSTM1 (Hsa)
- haao: marker via orthology, IEA based on HAAO (Hsa)
- hivep2: implicated via orthology, IEA based on Hivep2 (Mmu)
- hmox1: implicated via orthology, IEA based on HMOX1 (Hsa)
- hnmt: implicated via orthology, IEA based on HNMT (Hsa)
- hps4: implicated via orthology, IEA based on HPS4 (Hsa)
- hsp70: implicated via orthology, IEA based on HSPA1A (Hsa), HSPA1B (Hsa), HSPA1L (Hsa)
- hspa1b: implicated via orthology, IEA based on HSPA1A (Hsa), HSPA1B (Hsa), HSPA1L (Hsa)
- hspa1l (heat shock protein family A (Hsp70) member 1 like): implicated via orthology, IEA based on HSPA1A (Hsa), HSPA1B (Hsa), HSPA1L (Hsa)
- htr2a (5-hydroxytryptamine (serotonin) receptor 2A, G protein-coupled): marker via orthology, IEA based on Htr2a (Rno) | implicated via orthology, IEA based on HTR2A (Hsa)
- htr2c: implicated via orthology, IEA based on HTR2C (Hsa)
- il10: implicated via orthology, IEA based on IL10 (Hsa)
- itga8: implicated via orthology, IEA based on ITGA8 (Hsa)
- kcnn3: implicated via orthology, IEA based on KCNN3 (Hsa)
- kdm1a: marker via orthology, IEA based on Kdm1a (Rno)
- kdm5c: marker via orthology, IEA based on Kdm5c (Rno)
- kif3b: implicated via orthology, IEA based on Kif3b (Mmu)
- kif5c: implicated via orthology, IEA based on KIF5C (Hsa)
- kmo: marker via orthology, IEA based on KMO (Hsa) | implicated via orthology, IEA based on Kmo (Rno)
- l1cam: implicated via orthology, IEA based on L1CAM (Hsa)
- LOC100135405: implicated via orthology, IEA based on COMT (Hsa)
- LOC100494223 (protein S100-B): implicated via orthology, IEA based on S100B (Hsa) | marker via orthology, IEA based on S100B (Hsa)
- LOC100494295: marker via orthology, IEA based on BCHE (Hsa)
- LOC101730424 (apolipoprotein L6): implicated via orthology, IEA based on APOL2 (Hsa)
- LOC101730557: implicated via orthology, IEA based on KCNN3 (Hsa)
- LOC101734993: implicated via orthology, IEA based on APOL2 (Hsa)
- lrp8: implicated via orthology, IEA based on LRP8 (Hsa)
- lrrtm1: implicated via orthology, IEA based on Lrrtm1 (Mmu)
- magi2: implicated via orthology, IEA based on Magi2 (Mmu)
- man2a2: implicated via orthology, IEA based on man2a2 (Dre)
- map2: marker via orthology, IEA based on MAP2 (Hsa)
- map2k7: implicated via orthology, IEA based on Map2k7 (Mmu)
- map6: implicated via orthology, IEA based on Map6 (Mmu)
- mbd2: implicated via orthology, IEA based on MBD2 (Hsa)
- mbnl1: marker via orthology, IEA based on MBNL1 (Hsa)
- mbp: marker via orthology, IEA based on Mbp (Rno)
- mdk: implicated via orthology, IEA based on Mdk (Mmu)
- med15: implicated via orthology, IEA based on MED15 (Hsa)
- mthfr: implicated via orthology, IEA based on MTHFR (Hsa)
- mtor: implicated via orthology, IEA based on Mtor (Rno)
- ncam1: marker via orthology, IEA based on NCAM1 (Hsa)
- ncdn: marker via orthology, IEA based on NCDN (Hsa), Ncdn (Rno)
- ncstn: implicated via orthology, IEA based on NCSTN (Hsa), Ncstn (Mmu)
- ndel1: marker via orthology, IEA based on NDEL1 (Hsa)
- ngf: marker via orthology, IEA based on NGF (Hsa)
- nlgn2: implicated via orthology, IEA based on Nlgn2 (Mmu)
- nos1: implicated via orthology, IEA based on Nos1 (Rno)
- notch4 (notch 4): implicated via orthology, IEA based on NOTCH4 (Hsa)
- nr4a2: implicated via orthology, IEA based on Nr4a2 (Mmu)
- nrg1: marker via orthology, IEA based on Nrg1 (Rno) | implicated via orthology, IEA based on NRG1 (Hsa), Nrg1 (Mmu)
- nrg3: implicated via orthology, IEA based on Nrg3 (Mmu)
- nrxn1: implicated via orthology, IEA based on NRXN1 (Hsa), Nrxn1 (Mmu)
- ntrk1: implicated via orthology, IEA based on NTRK1 (Hsa)
- ntrk2: marker via orthology, IEA based on NTRK2 (Hsa)
- ntsr1: implicated via orthology, IEA based on NTSR1 (Hsa)
- opa1: marker via orthology, IEA based on OPA1 (Hsa)
- oprm1 (opioid receptor, mu 1): implicated via orthology, IEA based on OPRM1 (Hsa)
- pafah1b1: marker via orthology, IEA based on PAFAH1B1 (Hsa)
- paics: implicated via orthology, IEA based on PAICS (Hsa)
- paics.2 (phosphoribosylaminoimidazole carboxylase, phosphoribosylaminoimidazole succinocarboxamide synthetase, gene 2): implicated via orthology, IEA based on PAICS (Hsa)
- pak1: implicated via orthology, IEA based on PAK1 (Hsa)
- pcsk4: implicated via orthology, IEA based on Fur1 (Dme)
- pde4a: marker via orthology, IEA based on Pde4a (Rno)
- pde4d: marker via orthology, IEA based on Pde4d (Rno)
- pdgfrb: implicated via orthology, IEA based on Pdgfrb (Mmu)
- plcb1: implicated via orthology, IEA based on Plcb1 (Mmu)
- pllp: marker via orthology, IEA based on PLLP (Hsa)
- ppara: implicated via orthology, IEA based on Ppara (Mmu)
- ppm1g: implicated via orthology, IEA based on Ppm1g (Mmu)
- ppp1r1b: implicated via orthology, IEA based on PPP1R1B (Hsa), Ppp1r1b (Rno)
- ppp1r9b: marker via orthology, IEA based on PPP1R9B (Hsa)
- ppp3ca: marker via orthology, IEA based on PPP3CA (Hsa)
- ppp3cb: marker via orthology, IEA based on PPP3CB (Hsa), Ppp3cb (Rno)
- ppp3cc: implicated via orthology, IEA based on PPP3CC (Hsa)
- ppp3r1: implicated via orthology, IEA based on Ppp3r1 (Mmu)
- prodh: implicated via orthology, IEA based on PRODH (Hsa), slgA (Dme)
- ptgs2: marker via orthology, IEA based on Ptgs2 (Rno)
- reln: marker via orthology, IEA based on RELN (Hsa) | implicated via orthology, IEA based on Reln (Mmu)
- rims1: implicated via orthology, IEA based on Rim (Dme)
- rims2: implicated via orthology, IEA based on Rim (Dme)
- rims3 (regulating synaptic membrane exocytosis 3): implicated via orthology, IEA based on Rim (Dme)
- rims4: implicated via orthology, IEA based on Rim (Dme)
- rtn4r (reticulon 4 receptor): implicated via orthology, IEA based on Rtn4r (Mmu); IEA based on RTN4R (Hsa)
- sbno1 (strawberry notch homolog 1): implicated via orthology, IEA based on sbno1 (Dre)
- setd1a: implicated via orthology, IEA based on Setd1a (Mmu)
- setdb1 (SET domain bifurcated 1): marker via orthology, IEA based on SETDB1 (Hsa)
- shank3: implicated via orthology, IEA based on Shank3 (Mmu)
- shmt2: implicated via orthology, IEA based on shmt2 (Dre)
- slc18a1: implicated via orthology, IEA based on SLC18A1 (Hsa)
- slc18a1.3: implicated via orthology, IEA based on SLC18A1 (Hsa)
- slc18a1.4: implicated via orthology, IEA based on SLC18A1 (Hsa)
- slc18a1.5: implicated via orthology, IEA based on SLC18A1 (Hsa)
- slc18a1.7: implicated via orthology, IEA based on SLC18A1 (Hsa)
- slc18a1.8: implicated via orthology, IEA based on SLC18A1 (Hsa)
- slc25a27 (solute carrier family 25 member 27): implicated via orthology, IEA based on SLC25A27 (Hsa)
- slc6a1 (solute carrier family 6 (neurotransmitter transporter), member 1): implicated via orthology, IEA based on Slc6a1 (Mmu)
- slc6a3: implicated via orthology, IEA based on Slc6a3 (Mmu)
- snap25: implicated via orthology, IEA based on Snap25 (Mmu)
- snca: marker via orthology, IEA based on SNCA (Hsa)
- sp4: implicated via orthology, IEA based on Sp4 (Mmu)
- srgap3: implicated via orthology, IEA based on Srgap3 (Mmu)
- srr: implicated via orthology, IEA based on Srr (Mmu)
- syn2: implicated via orthology, IEA based on SYN2 (Hsa)
- syngap1: implicated via orthology, IEA based on Syngap1 (Mmu)
- taar1 (trace amine associated receptor 1): implicated via orthology, IEA based on Taar1 (Mmu)
- tamalin: marker via orthology, IEA based on TAMALIN (Hsa), Tamalin (Rno)
- tap1: implicated via orthology, IEA based on TAP1 (Hsa)
- tbp (TATA-box binding protein): implicated via orthology, IEA based on TBP (Hsa)
- tcf4: implicated via orthology, IEA based on Tcf4 (Mmu)
- tnf: implicated via orthology, IEA based on TNF (Hsa)
- tnfrsf11b: marker via orthology, IEA based on TNFRSF11B (Hsa)
- trpv3 (transient receptor potential cation channel, subfamily V, member 3): implicated via orthology, IEA based on TRPV3 (Hsa)
- ufd1: implicated via orthology, IEA based on UFD1 (Hsa)
- vwf: marker via orthology, IEA based on VWF (Hsa)
- ywhaz: implicated via orthology, IEA based on Ywhaz (Mmu)
- zic2: implicated via orthology, IEA based on Zic2 (Mmu)
- znf521: implicated via orthology, IEA based on Zfp521 (Mmu)
- znf804a: implicated via orthology, IEA based on Zfp804a (Mmu)

Further genes annotated to more specific terms (3):
pax6, rbm12, slc1a1
